Organism: Gallus gallus
Source: Gene Ontology annotations
Aspect: biological process
Evidence codes: IEA electronic annotation

Genes annotated directly (1):
- TNFSF11 (tumor necrosis factor superfamily member 11): involved in, IEA

GO term: positive regulation of corticotropin-releasing hormone secretion
Any process that activates or increases the frequency, rate or extent of the regulated release of corticotropin-releasing hormone from a cell.
Identifier: GO:0051466
Synonyms: positive regulation of corticotropin-releasing factor secretion; positive regulation of CRF secretion; positive regulation of CRH secretion; up regulation of corticotropin-releasing hormone secretion; up-regulation of corticotropin-releasing hormone secretion; upregulation of corticotropin-releasing hormone secretion
Parent terms: is a regulation of corticotropin-releasing hormone secretion; is a positive regulation of peptide hormone secretion
Regulates: positively regulates corticotropin-releasing hormone secretion
